Transcription factor: ZNF546 (zinc finger protein 546)
Species: Homo sapiens
Database: ChEA3 tissue library, innate immunity
Content: genes co-expressed with the factor in samples of this tissue

Co-expressed genes (300):
CNDP1 DPP6 ARHGEF26 CPEB1 ZBTB25 ANK3 SPATA17 FGF8 MAB21L3 PLAG1 MARCKSL1P2 SIX3 KAT7 NAALADL2 SCYL3 ARID5B DCD ERBB3 RP11-38O23.4 EEF1A1P31 CEP41 SLC13A5 SHH SHISA2 SLC24A2
AC004386.4 CTD-2062F14.2 NEUROD1 COL8A1 RPS3AP46 CHST12 SRGAP1 RIC8B ZNF688 RP11-324H7.1 CLDN11 MGA RBM22P2 NMD3 FANCD2 PLD5 SPP2 SHOX FAM107A RP11-354K4.1 RP5-928E24.4 CRPPA RP11-229P13.2 HEPACAM UBXN6
RP11-24B13.2 ANKS1B AC006509.7 RP11-290O12.1 SLC3A1 OR9Q1 GEMIN6 AC008565.1 RPS6KA5 SKINT1L CDH19 EXPH5 ZNF462 SLC60A2P1 PGM5P2 EYA1 Z97634.3 RP11-484L7.1 HNRNPA1P54 CCNI2 SLC35A3 SLC4A1 SAG PDZD8 CIBAR1P2
ZNF397 PKP2 GSDMB ASB3 WDR43 RP11-93O17.2 ZC3H8 ZNF280B SPINK9 RAD54L2 RP5-994D16.11 MTND1P23 RP11-325O24.5 TBC1D8B CHST6 PCDHB1 CA5A RIT1 ZBTB8B BTBD9 MARVELD2 PGBD4 CYP3A5 OSBPL6 TRIML2
GSTO2 COMP MS4A2 GDPGP1 ZNF285 CCBE1 RNF152 NEK5 ZNF835 PRRT2 NHSL1 GOLGA6L2 RP11-628J14.1 PCDHA5 ETFBKMT RP11-350O14.18 RNF215 CMB9-22P13.1 CTD-2521M24.4 KB-1980E6.2 FRK PLA2R1 H2BC26 NPFFR1 FAM221A
RIMS2 GJD2 RP11-358L22.2 AC073065.3 SCRG1 CNOT7 GCNT3 SLX4IP REXO1L1P ZNF26 INPP5F AFG2A AC009060.1 KCNJ6 DEPDC4 METTL8 KCNB1 CDIN1 MIA2 TMTC3 TMEM144 GRAMD4P3 PTGR3 MCF2L2 LETM1
U2AF1L4 METTL21A MIX23 MARVELD3 TMEM212 SULT1B1 SLC30A7 MYLK3 UBE2D4 ATAD3C AC109486.1 GPLD1 BMPR1B RP11-503N18.5 ADAMTSL3 AC008914.1 LIPH ZBTB8A ALG14 RHD ZNF829 FBXL18 HERC4 GUSBP3 GOLGA6L6
RPSAP48 MRPS23 TTLL5 PPIAL4G COG8 LIX1 ADAM32 HERC2P8 TRIM59 PRKAR2A HERC2P5 RP1-321E8.5 ZNF268 H4C15 TOGARAM2 ZNHIT1 DNASE1 SYT14 ZNF527 PCSK5 PIGR GANC MGAT4C POTEC MINAR2
ZNF426 RASEF GABBR2 RP11-578F21.4 FBXL17 DNAL1 FAM228B PTPN14 SLC26A4 SLC35G5 SENP5 KLRD1 RP11-154D6.2 ZNF891 CCDC122 KLHL30 NAP1L6P TTC19 HLA-V LMOD3 CFAP92 TCF23 RP11-113I24.1 ZNF70 CACNA1D
RNFT2 CYP46A1 KLK2 KCNE4 TRIM72 EFNA5 PPM1K SLC9A4 COL28A1 FSIP2 WDR31 EFCAB11 TMPRSS4 HOXB13 VSIG10 USP8 ONECUT3 PRSS27 CFAP54 RP11-111M22.2 ANXA8L1 SLC35E3 AC008132.13 CYP4F8 WDPCP
NOPCHAP1 RP11-451G4.2 GOLGA6L22 CNKSR3 MROH7 CFAP69 MYO15A PLPP2 FBXO15 DIP2C-AS1 CATSPERD NPIPB4 WFDC1 MANSC1 ANKRD30B ZNF442 KCNH5 SCN2B TRIM73 PDE10A SPIRE2 AC156455.2 AARD HTN1 CFAP74
PDZD7 RP11-307A17.2 C2CD3 TFAP4 SLC4A5 RP11-629F19.1 RP11-56L13.4 CYP2C9 SLC44A3-AS1 AL023875.1 HNRNPL MECOM FFAR2 SMAD2 MC2R TRIM41 ZNG1C MOGAT3 CCDC169 HAS2 FGF12 LCTL TMEM78 PKD1L2 ZDHHC15
